Organism: Homo sapiens
Source: Harmonizome dataset HMDB Metabolites of Enzymes
Set type: metabolite
Association: protein-metabolite associations by manual literature curation
Measurement: association by literature curation

Genes (68):
CPTP PIGH PIGB PIGL ARSL B3GALT5 PIGC UGT8 GAL3ST1 PIGM CERT1 GBA2 GBA1 CERS1 NEU4 PIGX CD1B PIGF B3GNT5 GLTP PIGS NEU1 ASAH2 KLRB1 NPC2
GPAA1 ASAH1 PLEKHA8P1 GLA PIGV ACER2 ARSA ARSD GBGT1 CD1E CD1A ACER1 CD1D PIGU ABCA7 PIGN PIGW A4GALT SMPD3 ASAH2B PIGA UGCG PIGK GLTPD2 PIGG
SMPD2 LBP SMPD1 ENPP7 B4GALT6 PIGT CD1C GM2A PIGY SMPD4 PLEKHA8 CERS5 GALC PIGQ NEU2 PIGZ PIGO PIGP

Gene set: Galactosylceramide (d18:1/16:0)
Link: http://www.hmdb.ca/metabolites/HMDB10708
